Pathway: Inflammation mediated by chemokine and cytokine signaling pathway
Species: Mus musculus
Database: PANTHER Pathway, Enrichment Map gene sets
Identifier: P00031
Note: members projected from human orthologs

Genes (165):
Acta1 Acta2 Actb Actbl2 Actc1 Actg1 Adcy2 Adcy5 Adcy6 Akt1 Akt2 Akt3 Araf Arpc1a Arpc1b Arpc2 Arpc3 Arpc4 Arpc5 Arpc5l C5ar1 Camk2a Camk2d Cask Ccl11
Ccl12 Ccl2 Ccl20 Ccl22 Ccl3 Ccl4 Ccl5 Ccl7 Ccr1 Ccr10 Ccr2 Ccr3 Ccr4 Ccr5 Ccr6 Ccr7 Ccr8 Ccr9 Ccrl2 Chuk Col12a1 Col14a1 Col20a1 Col6a1 Col6a2
Col6a3 Cx3cl1 Cx3cr1 Cxcl10 Cxcr1 Cxcr2 Cxcr3 Cxcr4 Cxcr5 Cxcr6 Fpr1 Fpr3 Gna11 Gna14 Gnai1 Gnai2 Gnai3 Gnao1 Gnaq Gnb3 Gng10 Gng12 Gng2 Gng3 Gng4
Gng7 Gng8 Grap Ifnar1 Ifng Ikbkb Il2 Itgal Itgb1 Itgb7 Itpr1 Itpr2 Itpr3 Jak2 Jun Junb Jund Kras Ltb4r2 Mapk1 Mapk3 Myh1 Myh10 Myh11 Myh13
Myh14 Myh2 Myh3 Myh4 Myh6 Myh7 Myh8 Myh9 Mylk Mylk2 Mylk3 Myo3a Myo3b Nfat5 Nfatc1 Nfatc2 Nfatc3 Nfatc4 Nfkb2 Nras Pak1 Pak2 Pak3 Pak4 Pak5
Pak6 Pdpk1 Pf4 Pik3ca Pik3cb Pik3cd Plcb1 Plcb2 Plcb3 Plcb4 Plcd1 Plcd4 Plce1 Plcg1 Plcg2 Plcz1 Prex1 Prkaca Prkacb Prkcb Prkce Prkcz Prkx Ptk2b Rac1
Rac2 Raf1 Rela Relb Rhoa Rhoc Rhog Rock1 Rras Shc1 Sos1 Stat3 Vav1 Vwf Xcr1
